Organism: Sus scrofa
Source: Gene Ontology annotations
Aspect: biological process
Evidence codes: IEA electronic annotation

Genes annotated directly (3):
- LIG3 (DNA ligase 3): involved in, IEA
- PARP3 (poly(ADP-ribose) polymerase family member 3): involved in, IEA
- SUB1 (SUB1 regulator of transcription): involved in, IEA

Further genes annotated to more specific terms (80):
ABL1, ACD, ANKLE1, ATM, ATR, BLM, CDKN1A, CDT1, CGAS, CTC1, DACH1, DCP2, DFFA, DFFB, ENPP7, ERCC1, ERCC4, FANCB, FBH1, FBXO5, FIGNL1, FIRRM, GMNN, GNL3L, GTPBP4,
H1-0, H1-6, H1-7, H1-8, HELB, HMGA2, HNRNPA1, HSF1, KAT5, KLHL15, KMT5A, LOC102159861, LOC102165761, MAD2L2, MAGEF1, MRE11, MSH2, MSH3, MSH6, NAT10, NIBAN2, PIF1, PLK1, PMCH, POLQ,
POT1, RAD50, RADX, RIF1, RNF169, RTEL1, SENP3, SHLD1, SHLD2, SHLD3, SLX4, SMCHD1, SMG6, STN1, TEN1, TERF1, TERF2, TERF2IP, TIMELESS, TINF2, TIPIN, TNKS, TNKS2, TP53BP1, TSPYL2,
TWIST1, UBQLN4, WAPL, XRCC1, XRCC5

GO term: negative regulation of DNA metabolic process
Any process that stops, prevents, or reduces the frequency, rate or extent of the chemical reactions and pathways involving DNA.
Identifier: GO:0051053
Synonyms: down regulation of DNA metabolic process; down-regulation of DNA metabolic process; downregulation of DNA metabolic process; negative regulation of DNA metabolism
Parent terms: is a negative regulation of macromolecule metabolic process; is a negative regulation of nucleobase-containing compound metabolic process; is a regulation of DNA metabolic process
Regulates: negatively regulates DNA metabolic process
Child terms with annotated genes: negative regulation of DNA replication (13); negative regulation of telomere maintenance (25); negative regulation of DNA repair (29); negative regulation of DNA recombination (37); negative regulation of mitochondrial DNA metabolic process (1); negative regulation of DNA catabolic process (2); negative regulation of t-circle formation (3); negative regulation of DNA biosynthetic process (17)
